microRNA set: Thyroid Carcinoma, Anaplastic
Species: Mus musculus
Database: miEAA, MNDR mature

microRNAs (2):
- mmu-miR-25-3p
- mmu-miR-30d-5p
